Kinase: ROCK1 (Rho associated coiled-coil containing protein kinase 1)
Species: Homo sapiens
Database: KEA3, STRING.bind library
Content: physical partners from STRING

Interacting proteins (44):
A1BG-AS1, BECN1, BIRC6, CASK, CDC42, CHORDC1, CLDN5, DAAM1, DAAM2, DLG5, DVL1, DVL2, DVL3, FMNL1, FRMD5, GRID2IP, HNF4A, HSP90AA1, IGDCC3, ITGAV, ITGB3, KDR, KIF14, KIF16B, LIMK2,
LNX1, MAGI3, MYBPH, PATJ, PDZD2, PRICKLE1, PRICKLE2, PRICKLE3, RAC1, RAC2, RAC3, RHOA, RHOB, RHOC, RND2, RND3, ROCK2, SGK3, VEGFA
